Gene set: TG(16:1(9Z)/18:2(9Z,12Z)/20:2n6)
Species: Homo sapiens
Database: Harmonizome dataset HMDB Metabolites of Enzymes
Link: http://www.hmdb.ca/metabolites/HMDB48752
Set type: metabolite
Association: protein-metabolite associations by manual literature curation
Measurement: association by literature curation

Genes (34):
APOA1 APOA4 APOA5 APOB APOC3 APOE CD36 CEL CES1 CETP CPT1A CPT1B CPT2 DGAT1 DGAT2 LIPA LIPC LIPE LIPF LIPG LPL MGLL MOGAT1 MOGAT2 MOGAT3
MTTP P4HB PLB1 PNLIP PNLIPRP1 PNLIPRP2 PNPLA3 PNPLA4 SLC27A1
